Organism: Danio rerio
Source: Alliance of Genome Resources disease annotations
Evidence codes: IEA electronic annotation

Associated genes (17):
- cd151 (CD151 molecule): implicated via orthology, IEA based on CD151 (Hsa)
- cd151l (CD151 antigen, like): implicated via orthology, IEA based on CD151 (Hsa)
- cyt1 (type I cytokeratin, enveloping layer): implicated via orthology, IEA based on KRT14 (Hsa); IEA based on KRT14 (Hsa), Krt14 (Mmu)
- cyt1l (type I cytokeratin, enveloping layer, like): implicated via orthology, IEA based on KRT14 (Hsa); IEA based on KRT14 (Hsa), Krt14 (Mmu)
- dst (dystonin): implicated via orthology, IEA based on DST (Hsa)
- klhl24a (kelch like family member 24a): implicated via orthology, IEA based on KLHL24 (Hsa)
- klhl24b (kelch like family member 24b): implicated via orthology, IEA based on KLHL24 (Hsa)
- krt15 (keratin 15): implicated via orthology, IEA based on Krt14 (Mmu)
- krt17 (keratin 17): implicated via orthology, IEA based on KRT14 (Hsa); IEA based on KRT14 (Hsa), Krt14 (Mmu)
- krt5 (keratin 5): implicated via orthology, IEA based on KRT5 (Hsa)
- krt91 (keratin 91): implicated via orthology, IEA based on KRT14 (Hsa), Krt14 (Mmu); IEA based on KRT14 (Hsa)
- krt92 (keratin 92): implicated via orthology, IEA based on KRT14 (Hsa); IEA based on KRT14 (Hsa), Krt14 (Mmu)
- krt96 (keratin 96): implicated via orthology, IEA based on KRT14 (Hsa), Krt14 (Mmu); IEA based on KRT14 (Hsa)
- krt97 (keratin 97): implicated via orthology, IEA based on KRT14 (Hsa); IEA based on KRT14 (Hsa), Krt14 (Mmu)
- mmp9 (matrix metallopeptidase 9): marker via orthology, IEA based on MMP9 (Hsa)
- pleca (plectin a): implicated via orthology, IEA based on PLEC (Hsa)
- plecb (plectin b): implicated via orthology, IEA based on PLEC (Hsa)

Disease: epidermolysis bullosa simplex
An epidermolysis bullosa that is characterized by recurrent blistering at the level of the epidermis secondary to minor trauma, which can cause limited wounds, dehydration, electrolyte abnormalities, severe infection, among other issues, and has material basis in mutation in the KRT5, KRT14, or PLEC genes, which encode keratin and plectin proteins that provide resilience in skin.
Identifier: DOID:4644
Synonyms: Epidermolysis Bullosa Simplex, Cockayne Touraine Type
Parent terms: is a epidermolysis bullosa
Child terms with annotated genes: generalized severe epidermolysis bullosa simplex 1A (9); epidermolysis bullosa simplex 5A Ogna type (2); epidermolysis bullosa simplex 1C (7); generalized intermediate epidermolysis bullosa simplex 1B (7); epidermolysis bullosa simplex with muscular dystrophy (2); epidermolysis bullosa simplex 2F with mottled pigmentation (1)
